Organism: Homo sapiens
Source: CellMarker 2.0
Tissue: Kidney
Condition: Renal cell carcinoma

Marker genes (2):
- CD38 (CD38 molecule): experiment (PMID 35181780)
- PDCD1 (programmed cell death 1): reported as PD-1; experiment (PMID 35181780)

Cell type: CD8+ T cell, Kidney, Renal cell carcinoma
Cell Ontology: CL:0000625
Papers: Holistic Characterization of Tumor Monocyte-to-Macrophage Differentiation Integrates Distinct Immune Phenotypes in Kidney Cancer. Cancer immunology research 2022 (PMID 35181780)
